Role of phospholipids in phagocytosis
Rattus norvegicus, Reactome, Enrichment Map gene sets

Identifier: R-RNO-2029485.1
Note: members projected from human orthologs

Genes (113):
ENSRNOG00000071049, ENSRNOG00000064041, ENSRNOG00000069491, ENSRNOG00000062682, AABR07065782.1, AABR07065812.2, ENSRNOG00000066406, ENSRNOG00000066904, ENSRNOG00000065690, Cd247, AABR07034730.2, Plpp5, ENSRNOG00000067679, ENSRNOG00000068381, ENSRNOG00000063341, ENSRNOG00000063791, Igkvl12, ENSRNOG00000066814, ENSRNOG00000063329, ENSRNOG00000062324, Plpp4, Pld3, Igkvl13, ENSRNOG00000071091, ENSRNOG00000066922,
ENSRNOG00000066971, ENSRNOG00000066380, AABR07065813.1, Igkv2-112l1, ENSRNOG00000069940, ENSRNOG00000070832, Fcgr3a, ENSRNOG00000063550, Pld4, ENSRNOG00000070810, ENSRNOG00000066431, ENSRNOG00000063340, ENSRNOG00000066812, ENSRNOG00000064061, Pik3cb, Igll1, Igkv8-30l1, Plcg1, ENSRNOG00000063707, AABR07065808.1, ENSRNOG00000066785, Pik3r2, ENSRNOG00000067233, ENSRNOG00000062762, Fcgr2b,
Pla2g6, ENSRNOG00000069828, ENSRNOG00000065629, ENSRNOG00000063572, ENSRNOG00000066072, ENSRNOG00000070812, ENSRNOG00000063148, ENSRNOG00000068499, ENSRNOG00000066203, ENSRNOG00000069901, ENSRNOG00000064085, Pik3r1, Pld1, Iglc1, ENSRNOG00000067516, ENSRNOG00000067603, ENSRNOG00000067010, ENSRNOG00000069193, ENSRNOG00000065160, AABR07061001.1, ENSRNOG00000062853, Plcg2, ENSRNOG00000065670, ENSRNOG00000064582, Igkvl10,
ENSRNOG00000068059, ENSRNOG00000065237, Pld2, ENSRNOG00000065406, AABR07060971.1, ENSRNOG00000065181, Igkvl-ps6, ENSRNOG00000063422, ENSRNOG00000070933, ENSRNOG00000068055, ENSRNOG00000067273, ENSRNOG00000066010, ENSRNOG00000069427, ENSRNOG00000062976, ENSRNOG00000067643, ENSRNOG00000064481, ENSRNOG00000065855, Syk, ENSRNOG00000067883, ENSRNOG00000070192, Prkce, ENSRNOG00000062915, Ighl4, Pik3ca, ENSRNOG00000068847,
ENSRNOG00000070247, ENSRNOG00000065675, ENSRNOG00000064245, ENSRNOG00000069766, Prkcd, Cd3g, ENSRNOG00000065564, ENSRNOG00000070816, Fcgr1a, ENSRNOG00000067025, ENSRNOG00000070244, ENSRNOG00000070091, ENSRNOG00000066926
